# regulatory ncRNA-mediated heterochromatin formation

Organism: Candida dubliniensis CD36
Source: Gene Ontology annotations
Aspect: biological process
Evidence codes: IEA electronic annotation

A heterochromatin formation-based gene silencing process mediated by a regulatory non-coding RNA molecule that occur before the beginning of trancription.

Genes annotated directly: acts upstream of or within, IEA (5):
CD36_01460, CD36_05420, HSP90, POL2, YDJ1

Identifier: GO:0031048
Synonyms: ncRNA-mediated heterochromatin formation; RNA interference-like chromatin silencing; RNA-dependent heterochromatin formation; RNA-mediated chromatin silencing; RNA-mediated transcriptional silencing; RNAi-directed chromatin silencing
Parent terms: is a regulatory ncRNA-mediated gene silencing; is a heterochromatin formation
